Hemoglobin sickle-beta thalassemia
Homo sapiens, Enrichr library Rare Diseases AutoRIF ARCHS4 Predictions

Set type: genes associated with a disease
Resource: https://amp.pharm.mssm.edu/geneshot/

Genes (200):
ABCA7, ABCB10, ABTB1, AC018755.18, ADAM8, ADGRE3, ADGRG3, AHSP, AKNA, ALAD, ALAS2, ALOX5, ANK1, APBB1IP, APOBEC3A, APOBR, ARHGAP25, ARHGAP27, ARHGAP30, ARHGAP45, ARHGAP9, ARRB2, ATG16L2, BCL2L1, BLVRB,
BPI, C11orf21, CA1, CAMP, CAT, CCDC88B, CCR3, CEACAM3, CEACAM8, CFP, CORO1A, CPPED1, CR1L, CSF2RB, CSF3R, CTC-756D1.1, CXCR1, CXCR2, CYP4F3, CYTH4, DEFA1, DEFA1B, DEFA3, DEFA4, DHRS13,
DMTN, DOK3, DPEP2, DYSF, E2F2, EIF2AK1, EPB41, EPB42, EPOR, ERFE, ERMAP, EVI2B, FAM117A, FAM157A, FBXO7, FCGR3B, FECH, FFAR2, FGD3, FHDC1, FKBP8, FLOT2, FMNL1, FOXO4, FPR1,
FPR2, FRAT1, FRAT2, FUT7, GCA, GLT1D1, GMIP, GMPR, GPR146, GPSM3, GYPA, GYPB, GYPC, HBA1, HBA2, HBB, HBBP1, HBD, HBG1, HBM, HBQ1, HCG27, HEMGN, HMBS, HRH2,
ICAM3, IFIT1B, IFITM2, IL17RA, ITM2B, JAML, KAT2B, KEL, KLF1, LILRA2, LILRA6, LILRB3, LLNLF-173C4.2, LPIN2, LRRC25, LSP1, LYL1, MARCHF8, MED25, MIMS2, MMP25, MMP8, MNDA, MPP1, MSRB1,
MYO1F, NADK, NATD1, NCF1, NCF1B, NCF1C, NCF4, NCOA4, NFAM1, NFE2, NLRP12, NTNG2, OR2W3, OSBP2, P2RY13, PADI4, PGLYRP1, PHOSPHO1, PIGQ, PIK3CD, PIM1, PLBD1, PRAM1, PRG3, PROK2,
PSTPIP1, R3HDM4, RANBP10, RASGRP2, RASGRP4, RASSF2, RBM38, RGS14, RHAG, RHCE, RIPOR2, RNASE3, RNF10, RP4-669L17.8, S1PR4, SELL, SELPLG, SIGLEC14, SIGLEC5, SIRPB1, SIRPB2, SLC25A37, SLC25A39, SLC4A1, SMAP2,
SMIM1, SPI1, SPTA1, SPTB, STAT5B, STRADB, TAL1, TANGO2, TESC, THEMIS2, TMCC2, TNFRSF10C, TREML2, TRIM10, TSPO2, UBXN6, UNC13D, VNN2, VSIR, WAS, XK, XPO7, YPEL3, YPEL4, ZDHHC18
